Organism: Mus musculus
Source: TransmiR v3, ChIP-seq

Level 1: binding at a predicted promoter (175):
mmu-mir-7040, mmu-mir-5124a, mmu-mir-7001, mmu-mir-6943, mmu-mir-6981, mmu-mir-6347, mmu-mir-6974, mmu-mir-144, mmu-mir-8100, mmu-mir-3965, mmu-mir-7653, mmu-mir-8114, mmu-mir-497a, mmu-mir-718, mmu-mir-8091, mmu-mir-18b, mmu-mir-12185, mmu-mir-148b, mmu-mir-5615-2, mmu-mir-3971, mmu-mir-12201, mmu-mir-6376, mmu-mir-1900, mmu-mir-3058, mmu-mir-23b,
mmu-mir-5615-1, mmu-mir-5135, mmu-mir-3535, mmu-mir-8111, mmu-mir-7091, mmu-mir-7231, mmu-mir-27b, mmu-mir-7688, mmu-mir-1905, mmu-mir-1948, mmu-mir-1968, mmu-mir-12193, mmu-mir-19a, mmu-mir-3547, mmu-mir-7220, mmu-mir-6980, mmu-mir-9718, mmu-mir-12206, mmu-mir-7055, mmu-mir-6899, mmu-mir-7216, mmu-mir-195a, mmu-mir-138-2, mmu-mir-19b-2, mmu-mir-326,
mmu-mir-5620, mmu-mir-1945, mmu-mir-92a-1, mmu-mir-24-1, mmu-mir-8120, mmu-mir-3086, mmu-mir-5104b, mmu-mir-1956, mmu-mir-7073, mmu-mir-146b, mmu-mir-132, mmu-mir-6924, mmu-mir-339, mmu-mir-17, mmu-mir-1932, mmu-mir-6982, mmu-mir-12197, mmu-mir-12186, mmu-mir-6927, mmu-mir-212, mmu-mir-762, mmu-mir-18a, mmu-mir-12202, mmu-mir-1955, mmu-mir-8110,
mmu-mir-8099-1, mmu-mir-1962, mmu-mir-8113, mmu-mir-8090, mmu-mir-5103, mmu-mir-1970b, mmu-mir-1907, mmu-mir-7000, mmu-mir-5119, mmu-mir-7011, mmu-mir-695, mmu-mir-8105, mmu-mir-12191, mmu-mir-6546, mmu-mir-3105, mmu-mir-7658, mmu-mir-3083b, mmu-mir-7094-1, mmu-mir-6409, mmu-mir-7085, mmu-mir-7236, mmu-mir-6995, mmu-mir-12196, mmu-mir-6953, mmu-mir-497b,
mmu-mir-12188, mmu-mir-701, mmu-mir-3080, mmu-mir-6236, mmu-mir-5129, mmu-mir-760, mmu-mir-5627, mmu-mir-7048, mmu-mir-1191b, mmu-mir-1970c, mmu-mir-7213, mmu-mir-338, mmu-mir-3473c, mmu-mir-101c, mmu-mir-7086, mmu-mir-7227, mmu-mir-363, mmu-mir-681, mmu-mir-12180, mmu-mir-7678, mmu-mir-7671, mmu-mir-5623, mmu-mir-92b, mmu-mir-219a-1, mmu-mir-3100,
mmu-mir-20a, mmu-mir-6397, mmu-mir-7b, mmu-mir-6962, mmu-mir-1946b, mmu-mir-484, mmu-mir-328, mmu-mir-7012, mmu-mir-8096, mmu-mir-713, mmu-mir-599, mmu-mir-688, mmu-mir-6934, mmu-mir-187, mmu-mir-6390, mmu-mir-6769b, mmu-mir-9-2, mmu-mir-6361, mmu-mir-8115, mmu-mir-652, mmu-mir-219a-2, mmu-mir-8116, mmu-mir-5112, mmu-mir-6244, mmu-mir-12182,
mmu-mir-7006, mmu-mir-20b, mmu-mir-7673, mmu-mir-12187, mmu-mir-200c, mmu-mir-128-1, mmu-mir-9b-2, mmu-mir-12192, mmu-mir-7666, mmu-mir-101a, mmu-mir-451a, mmu-mir-6364, mmu-mir-92a-2, mmu-mir-19b-1, mmu-mir-141, mmu-mir-106a, mmu-mir-1668, mmu-mir-5130, mmu-mir-3968, mmu-mir-7080, mmu-mir-6926, mmu-mir-5136, mmu-mir-5113, mmu-mir-7212, mmu-mir-875

Level 2: binding at a promoter supported by high-throughput data (385):
mmu-mir-6977, mmu-mir-7578, mmu-mir-707, mmu-mir-6942, mmu-mir-301a, mmu-mir-6961, mmu-mir-186, mmu-mir-1958, mmu-mir-7051, mmu-mir-687, mmu-mir-6359, mmu-mir-1957a, mmu-mir-3075, mmu-mir-7024, mmu-mir-3097, mmu-mir-7060, mmu-mir-8103, mmu-mir-3064, mmu-mir-7647, mmu-mir-6989, mmu-mir-491, mmu-mir-3109, mmu-mir-6391, mmu-mir-7016, mmu-mir-30e,
mmu-mir-709, mmu-mir-1938, mmu-mir-8108, mmu-mir-1931, mmu-mir-1936, mmu-mir-7063, mmu-mir-6956, mmu-mir-6904, mmu-mir-6936, mmu-mir-3112, mmu-let-7f-1, mmu-mir-1306, mmu-mir-3103, mmu-mir-1942, mmu-mir-142a, mmu-mir-3620, mmu-mir-7032, mmu-mir-7219, mmu-mir-7074, mmu-mir-5121, mmu-mir-1964, mmu-mir-1967, mmu-mir-706, mmu-mir-30c-1, mmu-mir-30d,
mmu-mir-5123, mmu-mir-1249, mmu-mir-6918, mmu-mir-5618, mmu-mir-1190, mmu-mir-6925, mmu-mir-7237, mmu-mir-546, mmu-mir-3094, mmu-mir-7029, mmu-mir-331, mmu-mir-6948, mmu-mir-1950, mmu-mir-7675, mmu-mir-330, mmu-mir-7053, mmu-mir-3473e, mmu-mir-7007, mmu-mir-6960, mmu-mir-693, mmu-mir-1894, mmu-mir-686, mmu-mir-1929, mmu-mir-9769, mmu-mir-301b,
mmu-mir-7021, mmu-mir-692-1, mmu-mir-425, mmu-mir-6920, mmu-mir-450b, mmu-mir-103-1, mmu-mir-155, mmu-mir-7648, mmu-mir-7656, mmu-mir-450a-1, mmu-mir-6910, mmu-mir-219c, mmu-mir-7075, mmu-mir-7672, mmu-mir-8093, mmu-mir-3057, mmu-mir-6929, mmu-mir-5134, mmu-mir-6407, mmu-mir-7683, mmu-mir-5116, mmu-mir-6946, mmu-mir-7028, mmu-mir-7651, mmu-mir-5122,
mmu-mir-7065, mmu-let-7a-1, mmu-mir-3474, mmu-mir-32, mmu-mir-7069, mmu-mir-5046, mmu-mir-343, mmu-mir-6973a, mmu-mir-210, mmu-mir-7052, mmu-mir-7058, mmu-mir-28a, mmu-mir-16-2, mmu-mir-322, mmu-mir-6999, mmu-mir-6900, mmu-mir-1191a, mmu-mir-8119, mmu-mir-7654, mmu-mir-6971, mmu-mir-7079, mmu-mir-6952, mmu-mir-1198, mmu-mir-7663, mmu-mir-8112,
mmu-mir-7046, mmu-mir-6907, mmu-mir-6996, mmu-mir-6916, mmu-mir-324, mmu-mir-7089, mmu-mir-721, mmu-mir-1934, mmu-mir-6908, mmu-mir-7665, mmu-mir-7649, mmu-mir-466q, mmu-mir-7087, mmu-mir-6387, mmu-mir-103-2, mmu-mir-7020, mmu-mir-6951, mmu-mir-6958, mmu-mir-5128, mmu-mir-7068, mmu-mir-1982, mmu-mir-3098, mmu-mir-6986, mmu-mir-8097, mmu-mir-6959,
mmu-mir-6957, mmu-mir-1966, mmu-mir-532, mmu-mir-7a-1, mmu-mir-7646, mmu-mir-6516, mmu-mir-761, mmu-mir-3068, mmu-mir-151, mmu-mir-744, mmu-mir-501, mmu-mir-1896, mmu-mir-3618, mmu-mir-6931, mmu-mir-6374, mmu-mir-7034, mmu-mir-1902, mmu-mir-486a, mmu-mir-378a, mmu-mir-1981, mmu-mir-29a, mmu-mir-25, mmu-mir-345, mmu-mir-6968, mmu-mir-1b,
mmu-mir-6537, mmu-mir-320, mmu-mir-3076, mmu-mir-350, mmu-mir-8095, mmu-mir-7050, mmu-mir-702, mmu-mir-3069, mmu-mir-6954, mmu-mir-7092, mmu-mir-6945, mmu-mir-2861, mmu-mir-5622, mmu-mir-5625, mmu-mir-6965, mmu-mir-1892, mmu-mir-8107, mmu-mir-3101, mmu-mir-1947, mmu-mir-6922, mmu-mir-7667, mmu-mir-7119, mmu-mir-6990, mmu-mir-7036b, mmu-mir-6966,
mmu-mir-7023, mmu-mir-7037, mmu-mir-5106, mmu-mir-3572, mmu-mir-7027, mmu-mir-7670, mmu-mir-7687, mmu-mir-6967-2, mmu-mir-5125, mmu-mir-1930, mmu-mir-5100, mmu-mir-7031, mmu-mir-6967-1, mmu-mir-6998, mmu-mir-22, mmu-mir-29b-1, mmu-mir-107, mmu-mir-7659, mmu-mir-6984, mmu-mir-146a, mmu-mir-598, mmu-mir-5114, mmu-mir-503, mmu-mir-6919, mmu-mir-7002,
mmu-mir-719, mmu-mir-6911, mmu-mir-7081, mmu-mir-7650, mmu-mir-1843a, mmu-mir-7088, mmu-mir-7059, mmu-mir-1927, mmu-mir-6915, mmu-mir-877, mmu-mir-26a-2, mmu-mir-7038, mmu-mir-7041, mmu-mir-1893, mmu-mir-15a, mmu-mir-500, mmu-mir-6975, mmu-mir-3061, mmu-mir-140, mmu-mir-6541, mmu-mir-1839, mmu-mir-6902, mmu-mir-93, mmu-mir-7669, mmu-mir-6897,
mmu-mir-423, mmu-mir-7682, mmu-let-7g, mmu-mir-8092, mmu-mir-8118, mmu-mir-3091, mmu-mir-188, mmu-mir-26b, mmu-mir-8101, mmu-mir-6921, mmu-mir-6947, mmu-mir-211, mmu-mir-3084-2, mmu-mir-6399, mmu-mir-7115, mmu-mir-7008, mmu-mir-6994, mmu-mir-697, mmu-mir-7676-2, mmu-mir-542, mmu-mir-7015, mmu-mir-3066, mmu-mir-362, mmu-mir-7042, mmu-mir-128-2,
mmu-mir-6914, mmu-mir-6964, mmu-mir-5107, mmu-mir-6930, mmu-mir-106b, mmu-mir-6418, mmu-let-7d, mmu-mir-6345, mmu-mir-3077, mmu-mir-7067, mmu-mir-6933, mmu-mir-3087, mmu-mir-7652, mmu-mir-7655, mmu-mir-6988, mmu-mir-7116, mmu-mir-148a, mmu-mir-6928, mmu-mir-7039, mmu-mir-3082, mmu-mir-6970, mmu-mir-7078, mmu-mir-7071, mmu-mir-5619, mmu-mir-7668,
mmu-mir-1960, mmu-mir-6898, mmu-mir-361, mmu-mir-1898, mmu-mir-7070, mmu-mir-5133, mmu-mir-130b, mmu-mir-351, mmu-mir-7664, mmu-mir-7003, mmu-mir-7674, mmu-mir-207, mmu-mir-8104, mmu-mir-6987, mmu-mir-33, mmu-mir-704, mmu-mir-3960, mmu-mir-16-1, mmu-mir-5131, mmu-mir-1291, mmu-mir-7013, mmu-mir-6913, mmu-mir-185, mmu-mir-1943, mmu-mir-7026,
mmu-mir-7064, mmu-mir-664, mmu-mir-15b, mmu-mir-6938, mmu-mir-698, mmu-mir-6993, mmu-mir-223, mmu-mir-21a, mmu-mir-181a-1, mmu-mir-6955, mmu-mir-7019, mmu-mir-3473f, mmu-mir-7036a, mmu-mir-5098, mmu-mir-3569, mmu-mir-7238, mmu-mir-6997, mmu-mir-6979, mmu-mir-6912, mmu-mir-7033, mmu-mir-450a-2, mmu-mir-6976, mmu-mir-872, mmu-mir-1843b, mmu-let-7i,
mmu-mir-700, mmu-mir-7084, mmu-mir-8102, mmu-mir-671, mmu-mir-1951, mmu-mir-7061, mmu-mir-5132, mmu-mir-7661, mmu-mir-8098, mmu-mir-7054, mmu-mir-3473d, mmu-mir-3062, mmu-mir-6935, mmu-mir-7030, mmu-mir-7090, mmu-mir-8106, mmu-mir-6903, mmu-mir-6992, mmu-mir-7022, mmu-mir-5621, mmu-mir-7049, mmu-mir-8094, mmu-mir-181b-1, mmu-mir-191, mmu-mir-219b,
mmu-mir-3084-1, mmu-mir-101b, mmu-mir-7082, mmu-mir-7077, mmu-mir-3473g, mmu-mir-1949, mmu-mir-3060, mmu-mir-7677, mmu-mir-6371, mmu-mir-6905

Transcription factor: Ets1 (Ets proto-oncogene 1, transcription factor)
